Organism: Danio rerio
Source: ZFIN single-gene phenotypes, by affected structure or process
Aspect: biological process

Genes whose perturbation gives this phenotype (3):
- pals1a (protein associated with LIN7 1, MAGUK p55 family member a): (disrupted) pals1a<s305/s305> ZDB-PUB-080722-12; (disrupted) pals1a<s305/s305>; twu34Tg ZDB-PUB-080722-12
- crb2a (crumbs cell polarity complex component 2a): (disrupted) crb2a<m289/m289>; twu34Tg ZDB-PUB-080722-12; (disrupted) crb2a<m289/m289> (AB) ZDB-PUB-080722-12
- epcam (epithelial cell adhesion molecule): (disrupted) epcam<hi2151Tg/hi2151Tg> ZDB-PUB-090720-6

Phenotype: apical junction assembly
The formation of an apical junction, a functional unit located near the cell apex at the points of contact between epithelial cells composed of the tight junction, the zonula adherens junction and the desmosomes, by the aggregation, arrangement and bonding together of its constituents.
Identifier: GO:0043297
Synonyms: apical junction complex assembly
Parent terms: is a cell-cell junction assembly
